regulation of glomerular filtration
Canis lupus familiaris, Gene Ontology annotations

Any process that modulates the frequency, rate or extent of glomerular filtration. Glomerular filtration is the process in which blood is filtered by the glomerulus into the renal tubule.

Identifier: GO:0003093
Parent terms: is a regulation of renal system process
Regulates: regulates glomerular filtration
Child terms with annotated genes: positive regulation of glomerular filtration (1)
Aspect: biological process
Evidence codes: IBA biological aspect of ancestor; IEA electronic annotation

Genes annotated directly (1):
- PTPRO (protein tyrosine phosphatase receptor type O): involved in, IBA; IEA

Further genes annotated to more specific terms (1):
PDGFB
